Disease: myotonic disease
Species: Caenorhabditis elegans
Database: Alliance of Genome Resources disease annotations
Description: A muscular dystrophy that is characterized by progressive muscle wasting and weakness.
Identifier: DOID:450
Synonyms: myotonic disorder; myotonic disorders; myotonic myopathies; myotonic myopathy
Parent terms: is a muscular disease; is a muscular dystrophy
Child terms with annotated genes: myotonic dystrophy type 2 (2); myotonic dystrophy type 1 (8); myotonia congenita (8)
Evidence codes: IEA electronic annotation; IMP mutant phenotype

Associated genes (1):
- mbl-1 (Muscleblind-like protein): implicated, IMP (tm1563) PMID:34849877 | implicated via orthology, IEA based on Mbnl1 (Mmu), mbnl1 (Dre), mbnl2 (Dre), mbnl3 (Dre)

Further genes annotated to more specific terms (16):
asd-1, K08D12.3, clh-4, myo-2, myo-5, fox-1, unc-54, unc-75, etr-1, unc-30, alp-1, clh-3, myo-3, clh-2, myo-1, unc-39
